GO term: regulation of saliva secretion
Species: Sus scrofa
Database: Gene Ontology annotations
Description: Any process that modulates the frequency, rate or extent of the regulated release of saliva from a cell or a tissue.
Identifier: GO:0046877
Parent terms: is a regulation of digestive system process; is a regulation of body fluid levels; is a regulation of secretion
Regulates: regulates saliva secretion
Child terms with annotated genes: positive regulation of saliva secretion (1); negative regulation of saliva secretion (2)
Aspect: biological process
Evidence codes: IEA electronic annotation

Genes annotated directly (2):
- FGF10 (fibroblast growth factor 10): involved in, IEA
- OPRK1 (opioid receptor kappa 1): involved in, IEA

Further genes annotated to more specific terms (3):
- AQP1 (aquaporin 1)
- NEUROG1 (neurogenin 1)
- TIFAB (TIFA inhibitor)
